Organism: Homo sapiens
Source: ChEA3 tissue library, lung
Content: genes co-expressed with the factor in samples of this tissue

Co-expressed genes (300):
DDX42, PHF21A, KMT2D, CTA-246H3.11, DNAJC14, PSMD7P1, AP000797.2, AC006509.4, RPL5P20, RP11-368M16.6, RPL23P4, SNRPGP2, IGBP1P1, RPS20P22, PRRC2B, RPL5P7, SRCAP, SRRM2, KLHL36, SEC16A, RND3, FHIP2B, EP400, MLLT6, SETD1B,
ACIN1, LMBR1L, NEK9, OR13I1P, HNRNPUL2, KHNYN, PHF2, MIDEAS, CREBBP, TPCN1, CSNK1D, LMTK2, EHBP1L1, TULP3, FUS, ATXN2L, GSE1, RERE, POGZ, SF1, PRR12, CIC, KMT2B, ZCCHC14, TMEM94,
VPS37B, SMARCC2, MAML1, AC083873.4, CYP2U1, RP4-613B23.5, ARID1A, CPSF7, HTT, TYW1B, SP1, RP11-113C12.2, CIB2, GRIPAP1, POM121, NCOR2, ZNF609, MBD6, FAM219A, RGP1, UBAP2L, CTNND1, RP11-392P7.1, SPEN, SETD5,
SREBF2, PUM2, RNF44, HDAC7, NUMA1, LRRC37A9P, EP300, SAMD4B, TPGS1, ATN1, PHF8, WASF2, RAI1, BCL9, NCOA6, MDC1, ZNF592, ZMIZ2, CRAMP1, SFSWAP, KDM5C, ATXN1L, BPHL, GAK, SUPT6H,
CTDSP2, TET3, CHD4, MSL1, ZNF318, SUGP2, HNRNPA3, LENG8, WNK1, SMG7, DENND4B, VAV2, HECTD4, TNRC18, LAMA5, EVPL, AFF1, PI4KA, HNRNPUL1, DOT1L, TRRAP, PRRC2A, GPR107, ARF3, CABIN1,
GIGYF1, PCGF3, MPRIP, STAG3L3, CCNL2, BAHCC1, SKI, TSC2, DCAF7, ASXL1, MTA1, LTBP3, MED12, APP, CDC42BPG, PAN2, PKD1P1, ZNF664, ADAR, DVL3, BRPF3, PHC1, FBXW2, MT-ND5, HUWE1,
MARF1, OTUD4, DMPK, VAPB, NBEAL2, EPN2, PATL1, CAMKK2, TRIM25, JADE2, PPP1R26, ITPR3, ZNF740, LRP5, UBQLN4, USP19, ABR, FBRSL1, LARP1, PRRC2C, PNN, FBRS, CNOT12, ANAPC2, POM121C,
FOXP4, DDX17, TNRC6A, CNOT3, CARHSP1, PDS5A, CHD3, MARK2, DDX39B, MINK1, PIK3C2B, RAPGEF1, GANAB, MKNK2, ADGRL1, EML3, KDM2A, GABBR1, COLEC10, CBR4, EXOC7, RPRD2, ZMIZ1, MT-CO1, RP11-401L13.4,
HCFC1, DYNLL2, TUBGCP6, RPRD1B, SETDB1, FOXK2, PKP4, GNB1, WASH5P, ARAP1, CCAR2, TENT4A, OBSCN, GGA3, ARHGEF2, STAG3, TCEA3, FAM168A, ADSS2, DHX38, ARHGAP35, SNRNP200, CSTL1, PBX2, BPTF,
TEP1, TRAK1, ARG2, ZBTB7B, CREBZF, TCF20, DOCK6, MED13L, CDC42BPB, MYO18A, TOM1L2, MECP2, VEGFA, SBF1, ABCA2, APLP2, HNRNPUL2-BSCL2, UBP1, PROSER1, SPRED2, ZMYM3, ATP5F1AP2, FAM120A, RPL5P23, REXO1,
ZBTB40, AFDN, RASGEF1A, MTFMT, CHAD, BAG6, MED14, ANP32A, FBXO11, SF3A1, GPATCH8, RXRA, SYMPK, TGOLN2, BCL9L, OGA, HSPA2, BCORL1, OGT, PTPRF, TJP1, CELSR1, RBM33, CELF1, SPIN1,
WDTC1, SMARCD1, RP11-958N24.1, GCN1, MBTPS1, SUPT5H, RBM25, PLEKHA7, CLK2, SLC35E4, HIRA, PLXND1, DAB2IP, DYNC1LI2, TAF1C, NAPB, BLTP2, ENGASE, BMS1P11, ZBTB39, INPPL1, PCNX3, CAMK2D, RANBP10, CIZ1

Transcription factor: BAZ2A (bromodomain adjacent to zinc finger domain 2A)
